Organism: Homo sapiens
Source: Human Phenotype Ontology gene annotations

Genes with this phenotype in their diseases (145):
- ABCA4 (ATP binding cassette subfamily A member 4): Retinitis pigmentosa (ORPHA:791, frequent); Cone rod dystrophy (ORPHA:1872, frequent)
- ADAM9 (ADAM metallopeptidase domain 9): Cone rod dystrophy (ORPHA:1872, frequent)
- AGBL5 (AGBL carboxypeptidase 5): Retinitis pigmentosa (ORPHA:791, frequent)
- AHI1 (Abelson helper integration site 1): Retinitis pigmentosa (ORPHA:791, frequent)
- AHR (aryl hydrocarbon receptor): Retinitis pigmentosa (ORPHA:791, frequent)
- AIPL1 (AIP like 1 HSP90 co-chaperone): Cone rod dystrophy (ORPHA:1872, frequent)
- ARHGEF18 (Rho/Rac guanine nucleotide exchange factor 18): Retinitis pigmentosa (ORPHA:791, frequent)
- ARL2BP (ARF like GTPase 2 binding protein): Retinitis pigmentosa (ORPHA:791, frequent)
- ARL3 (ARF like GTPase 3): Retinitis pigmentosa (ORPHA:791, frequent)
- ARL6 (ARF like GTPase 6): Retinitis pigmentosa (ORPHA:791, frequent)
- ARSG (arylsulfatase G): Usher syndrome, type 4 (OMIM:618144, 5/5)
- ASXL1 (ASXL transcriptional regulator 1): Bohring-Opitz syndrome (ORPHA:97297, frequent)
- ATF6 (activating transcription factor 6): Cone rod dystrophy (ORPHA:1872, frequent)
- BBS1 (Bardet-Biedl syndrome 1): Retinitis pigmentosa (ORPHA:791, frequent)
- BBS2 (Bardet-Biedl syndrome 2): Retinitis pigmentosa (ORPHA:791, frequent)
- BEST1 (bestrophin 1): Retinitis pigmentosa (ORPHA:791, frequent)
- CA2 (carbonic anhydrase 2): Osteopetrosis with renal tubular acidosis (ORPHA:2785, occasional)
- CA4 (carbonic anhydrase 4): Retinitis pigmentosa (ORPHA:791, frequent)
- CACNA1F (calcium voltage-gated channel subunit alpha1 F): Cone rod dystrophy (ORPHA:1872, frequent)
- CACNA2D4 (calcium voltage-gated channel auxiliary subunit alpha2delta 4): Cone rod dystrophy (ORPHA:1872, frequent)
- CC2D2A (coiled-coil and C2 domain containing 2A): Retinitis pigmentosa (ORPHA:791, frequent)
- CDHR1 (cadherin related family member 1): Retinitis pigmentosa (ORPHA:791, frequent); Cone rod dystrophy (ORPHA:1872, frequent)
- CEP78 (centrosomal protein 78): cone-rod dystrophy and hearing loss 1 (OMIM:617236, 1/3)
- CERKL (CERK like autophagy regulator): Retinitis pigmentosa (ORPHA:791, frequent)
- CFAP20 (cilia and flagella associated protein 20): Retinitis pigmentosa (ORPHA:791, frequent)
- CFAP410 (cilia and flagella associated protein 410): Cone rod dystrophy (ORPHA:1872, frequent)
- CFAP418 (cilia and flagella associated protein 418): Retinitis pigmentosa (ORPHA:791, frequent); Cone rod dystrophy (ORPHA:1872, frequent); bardet-biedl syndrome 21 (OMIM:617406)
- CLN3 (CLN3 lysosomal/endosomal transmembrane protein, battenin): retinitis pigmentosa 101 (OMIM:621548, 1/1)
- CLRN1 (clarin 1): Retinitis pigmentosa (ORPHA:791, frequent)
- CNGA1 (cyclic nucleotide gated channel subunit alpha 1): Retinitis pigmentosa (ORPHA:791, frequent)
- CNGA3 (cyclic nucleotide gated channel subunit alpha 3): Cone rod dystrophy (ORPHA:1872, frequent)
- CNGB1 (cyclic nucleotide gated channel subunit beta 1): Retinitis pigmentosa (ORPHA:791, frequent)
- COQ8B (coenzyme Q8B): Retinitis pigmentosa (ORPHA:791, frequent)
- CRB1 (crumbs cell polarity complex component 1): Retinitis pigmentosa (ORPHA:791, frequent)
- CRX (cone-rod homeobox): Retinitis pigmentosa (ORPHA:791, frequent); Cone rod dystrophy (ORPHA:1872, frequent)
- CTSD (cathepsin D): neuronal ceroid lipofuscinosis 10 (OMIM:610127, 1/1)
- DHDDS (dehydrodolichyl diphosphate synthase subunit): Retinitis pigmentosa (ORPHA:791, frequent)
- DHX38 (DEAH-box helicase 38): Retinitis pigmentosa (ORPHA:791, frequent)
- DRAM2 (DNA damage regulated autophagy modulator 2): Cone rod dystrophy (ORPHA:1872, frequent)
- ERCC6 (ERCC excision repair 6, chromatin remodeling factor): Cockayne syndrome type 3 (ORPHA:90324, very rare)
- ERCC8 (ERCC excision repair 8, CSA ubiquitin ligase complex subunit): Cockayne syndrome type 3 (ORPHA:90324, very rare); Cockayne syndrome type 1 (OMIM:216400, 1/2)
- EYS (EGF-like photoreceptor maintenance factor): Retinitis pigmentosa (ORPHA:791, frequent)
- FAM161A (FAM161 centrosomal protein A): Retinitis pigmentosa (ORPHA:791, frequent)
- FDXR (ferredoxin reductase): multiple mitochondrial dysfunctions syndrome 9B (OMIM:620887, 2/2)
- FKRP (fukutin related protein): muscular dystrophy-dystroglycanopathy (congenital with brain and eye anomalies), type A1 (OMIM:236670)
- FKTN (fukutin): muscular dystrophy-dystroglycanopathy (congenital with brain and eye anomalies), type A1 (OMIM:236670)
- FSCN2: Retinitis pigmentosa (ORPHA:791, frequent)
- FSD1L (fibronectin type III and SPRY domain containing 1 like): Retinitis pigmentosa (ORPHA:791, frequent); Cone rod dystrophy (ORPHA:1872, frequent)
- GUCA1A (guanylate cyclase activator 1A): Cone rod dystrophy (ORPHA:1872, frequent)
- GUCA1B (guanylate cyclase activator 1B): Retinitis pigmentosa (ORPHA:791, frequent)
- GUCY2D: Cone rod dystrophy (ORPHA:1872, frequent)
- HGSNAT (heparan-alpha-glucosaminide N-acetyltransferase): Retinitis pigmentosa (ORPHA:791, frequent); retinitis pigmentosa 73 (OMIM:616544, 6/6)
- HKDC1 (hexokinase domain containing 1): Retinitis pigmentosa (ORPHA:791, frequent)
- IDH3A (isocitrate dehydrogenase (NAD(+)) 3 catalytic subunit alpha): Retinitis pigmentosa (ORPHA:791, frequent)
- IDH3B (isocitrate dehydrogenase (NAD(+)) 3 non-catalytic subunit beta): Retinitis pigmentosa (ORPHA:791, frequent)
- IFT140 (intraflagellar transport 140): Retinitis pigmentosa (ORPHA:791, frequent)
- IFT172 (intraflagellar transport 172): Retinitis pigmentosa (ORPHA:791, frequent)
- IFT43 (intraflagellar transport 43): Retinitis pigmentosa (ORPHA:791, frequent)
- IFT88 (intraflagellar transport 88): Retinitis pigmentosa (ORPHA:791, frequent)
- IMPDH1 (inosine monophosphate dehydrogenase 1): Retinitis pigmentosa (ORPHA:791, frequent)
- IMPG1 (interphotoreceptor matrix proteoglycan 1): Retinitis pigmentosa (ORPHA:791, frequent)
- IMPG2 (interphotoreceptor matrix proteoglycan 2): Retinitis pigmentosa (ORPHA:791, frequent)
- INPP5E (inositol polyphosphate-5-phosphatase E): MORM syndrome (ORPHA:75858, frequent)
- KIAA1549 (KIAA1549): Retinitis pigmentosa (ORPHA:791, frequent)
- KIZ (kizuna centrosomal protein): Retinitis pigmentosa (ORPHA:791, frequent)
- KLHL7 (kelch like family member 7): Retinitis pigmentosa (ORPHA:791, frequent)
- LAMA1 (laminin subunit alpha 1): ataxia - intellectual disability - oculomotor apraxia - cerebellar cysts syndrome (OMIM:615960); Ataxia-intellectual disability-oculomotor apraxia-cerebellar cysts syndrome (ORPHA:370022, frequent)
- LARGE1 (LARGE xylosyl- and glucuronyltransferase 1): muscular dystrophy-dystroglycanopathy (congenital with brain and eye anomalies), type A1 (OMIM:236670)
- LRAT (lecithin retinol acyltransferase): Retinitis pigmentosa (ORPHA:791, frequent)
- MAK (male germ cell associated kinase): Retinitis pigmentosa (ORPHA:791, frequent)
- MERTK (MER proto-oncogene, tyrosine kinase): Retinitis pigmentosa (ORPHA:791, frequent)
- MFSD8 (major facilitator superfamily domain containing 8): Cone rod dystrophy (ORPHA:1872, frequent)
- MIR204 (microRNA 204): familial progressive retinal dystrophy-iris coloboma-congenital cataract syndrome (OMIM:616722)
- NEK2 (NIMA related kinase 2): Retinitis pigmentosa (ORPHA:791, frequent)
- NHEJ1 (non-homologous end joining factor 1): Microphthalmia/Coloboma 13 (OMIM:620968, 1/1)
- NMNAT1 (nicotinamide nucleotide adenylyltransferase 1): Cone rod dystrophy (ORPHA:1872, frequent)
- NR2E3 (nuclear receptor subfamily 2 group E member 3): Retinitis pigmentosa (ORPHA:791, frequent)
- NRL (neural retina leucine zipper): Retinitis pigmentosa (ORPHA:791, frequent)
- OFD1 (OFD1 centriole and centriolar satellite protein): Retinitis pigmentosa (ORPHA:791, frequent)
- OPN1LW (opsin 1, long wave sensitive): Cone rod dystrophy (ORPHA:1872, frequent)
- OPN1MW (opsin 1, medium wave sensitive): Cone rod dystrophy (ORPHA:1872, frequent)
- PCARE (photoreceptor cilium actin regulator): Retinitis pigmentosa (ORPHA:791, frequent)
- PCYT1A (phosphate cytidylyltransferase 1A, choline): Spondylometaphyseal dysplasia-cone-rod dystrophy syndrome (ORPHA:85167, occasional); spondylometaphyseal dysplasia-cone-rod dystrophy syndrome (OMIM:608940, 2/4)
- PDE6A (phosphodiesterase 6A): Retinitis pigmentosa (ORPHA:791, frequent)
- PDE6B (phosphodiesterase 6B): Retinitis pigmentosa (ORPHA:791, frequent)
- PDE6G (phosphodiesterase 6G): Retinitis pigmentosa (ORPHA:791, frequent)
- PITPNM3 (PITPNM family member 3): Cone rod dystrophy (ORPHA:1872, frequent)
- POC1B (POC1 centriolar protein B): Cone rod dystrophy (ORPHA:1872, frequent)
- POMGNT1 (protein O-linked mannose N-acetylglucosaminyltransferase 1 (beta 1,2-)): Retinitis pigmentosa (ORPHA:791, frequent); muscular dystrophy-dystroglycanopathy (congenital with brain and eye anomalies), type A3 (OMIM:253280)
- POMT1 (protein O-mannosyltransferase 1): muscular dystrophy-dystroglycanopathy (congenital with brain and eye anomalies), type A1 (OMIM:236670)
- POMT2 (protein O-mannosyltransferase 2): muscular dystrophy-dystroglycanopathy (congenital with brain and eye anomalies), type A1 (OMIM:236670)
- PRCD (photoreceptor disc component): Retinitis pigmentosa (ORPHA:791, frequent)
- PROM1 (prominin 1): Retinitis pigmentosa (ORPHA:791, frequent); Cone rod dystrophy (ORPHA:1872, frequent)
- PRPF3 (pre-mRNA processing factor 3): Retinitis pigmentosa (ORPHA:791, frequent)
- PRPF31 (pre-mRNA processing factor 31): Retinitis pigmentosa (ORPHA:791, frequent)
- PRPF4 (pre-mRNA splicing tri-snRNP complex factor PRPF4): Retinitis pigmentosa (ORPHA:791, frequent)
- PRPF6 (pre-mRNA processing factor 6): Retinitis pigmentosa (ORPHA:791, frequent)
- PRPF8 (pre-mRNA processing factor 8): Retinitis pigmentosa (ORPHA:791, frequent)
- PRPH2 (peripherin 2): Retinitis pigmentosa (ORPHA:791, frequent); Retinitis punctata albescens (ORPHA:52427, occasional); Cone rod dystrophy (ORPHA:1872, frequent)
- RAB28 (RAB28, member RAS oncogene family): Cone rod dystrophy (ORPHA:1872, frequent)
- RAX2 (retina and anterior neural fold homeobox 2): Cone rod dystrophy (ORPHA:1872, frequent)
- RBP3 (retinol binding protein 3): Retinitis pigmentosa (ORPHA:791, frequent)
- RDH12 (retinol dehydrogenase 12): Retinitis pigmentosa (ORPHA:791, frequent)
- RDH5 (retinol dehydrogenase 5): Retinitis punctata albescens (ORPHA:52427, occasional)
- REEP6 (receptor accessory protein 6): Retinitis pigmentosa (ORPHA:791, frequent); retinitis pigmentosa 77 (OMIM:617304, 5/5)
- RGR: Retinitis pigmentosa (ORPHA:791, frequent)
- RHO (rhodopsin): Retinitis pigmentosa (ORPHA:791, frequent); retinitis pigmentosa 4 (OMIM:613731, 2/2); Retinitis punctata albescens (ORPHA:52427, occasional)
- RIMS1 (regulating synaptic membrane exocytosis 1): Cone rod dystrophy (ORPHA:1872, frequent)
- RLBP1 (retinaldehyde binding protein 1): Retinitis pigmentosa (ORPHA:791, frequent); Retinitis punctata albescens (ORPHA:52427, occasional)
- RNU4-2 (RNA, U4 small nuclear 2): Retinitis pigmentosa (ORPHA:791, frequent)
- RNU6-1 (RNA, U6 small nuclear 1): Retinitis pigmentosa (ORPHA:791, frequent)
- RNU6-2 (RNA, U6 small nuclear 2): Retinitis pigmentosa (ORPHA:791, frequent)
- RNU6-8 (RNA, U6 small nuclear 8): Retinitis pigmentosa (ORPHA:791, frequent)
- RNU6-9 (RNA, U6 small nuclear 9): Retinitis pigmentosa (ORPHA:791, frequent)
- ROM1: Retinitis pigmentosa (ORPHA:791, frequent)
- RP1 (RP1 axonemal microtubule associated): Retinitis pigmentosa (ORPHA:791, frequent)
- RP1L1 (RP1 like 1): Retinitis pigmentosa (ORPHA:791, frequent)
- RP2 (RP2 activator of ARL3 GTPase): Retinitis pigmentosa (ORPHA:791, frequent)
- RP9 (RP9 pre-mRNA splicing factor): Retinitis pigmentosa (ORPHA:791, frequent)
- RPE65 (retinoid isomerohydrolase RPE65): Retinitis pigmentosa (ORPHA:791, frequent)
- RPGR (retinitis pigmentosa GTPase regulator): Retinitis pigmentosa (ORPHA:791, frequent); Cone rod dystrophy (ORPHA:1872, frequent)
- RPGRIP1 (RPGR interacting protein 1): Cone rod dystrophy (ORPHA:1872, frequent)
- RS1 (retinoschisin 1): X-linked retinoschisis (OMIM:312700)
- SAG (S-antigen visual arrestin): Retinitis pigmentosa (ORPHA:791, frequent)
- SAXO6 (stabilizer of axonemal microtubules 6): Retinitis pigmentosa (ORPHA:791, frequent)
- SCAPER (S-phase cyclin A associated protein in the ER): Retinitis pigmentosa (ORPHA:791, frequent)
- SEMA4A (semaphorin 4A): Retinitis pigmentosa (ORPHA:791, frequent); Cone rod dystrophy (ORPHA:1872, frequent)
- SLC7A14 (solute carrier family 7 member 14): Retinitis pigmentosa (ORPHA:791, frequent); retinitis pigmentosa 68 (OMIM:615725, 1/1)
- SNRNP200 (small nuclear ribonucleoprotein U5 subunit 200): Retinitis pigmentosa (ORPHA:791, frequent)
- SPATA7 (spermatogenesis associated 7): Retinitis pigmentosa (ORPHA:791, frequent)
- STUB1 (STIP1 homology and U-box containing protein 1): Autosomal recessive cerebellar ataxia due to STUB1 deficiency (ORPHA:412057, very rare)
- TIMP3 (TIMP metallopeptidase inhibitor 3): Sorsby fundus dystrophy (ORPHA:59181, occasional)
- TLCD3B (TLC domain containing 3B): Cone rod dystrophy (ORPHA:1872, frequent)
- TMEM216 (transmembrane protein 216): Retinitis pigmentosa (ORPHA:791, frequent)
- TOPORS (TOP1 binding arginine/serine rich protein, E3 ubiquitin ligase): Retinitis pigmentosa (ORPHA:791, frequent)
- TRNT1 (tRNA nucleotidyl transferase 1): retinitis pigmentosa and erythrocytic microcytosis (OMIM:616959, 3/3)
- TTC8 (tetratricopeptide repeat domain 8): Retinitis pigmentosa (ORPHA:791, frequent)
- TTLL5 (tubulin tyrosine ligase like 5): Cone rod dystrophy (ORPHA:1872, frequent)
- TUB (TUB bipartite transcription factor): Retinitis pigmentosa (ORPHA:791, frequent)
- TULP1 (TUB like protein 1): Retinitis pigmentosa (ORPHA:791, frequent)
- UBAP1L (ubiquitin associated protein 1 like): Cone rod dystrophy (ORPHA:1872, frequent)
- UNC119 (unc-119 lipid binding chaperone): Cone rod dystrophy (ORPHA:1872, frequent)
- USH2A (usherin): Retinitis pigmentosa (ORPHA:791, frequent)
- ZNF408 (zinc finger protein 408): Retinitis pigmentosa (ORPHA:791, frequent)
- ZNF513 (zinc finger protein 513): Retinitis pigmentosa (ORPHA:791, frequent)

Further genes annotated to more specific terms (45):
- RDH11 (retinol dehydrogenase 11)
- TNFRSF11B (TNF receptor superfamily member 11b)
- WDR19 (WD repeat domain 19)
- ALDH3A2 (aldehyde dehydrogenase 3 family member A2)
- CFHR1 (complement factor H related 1)
- SH3BP2 (SH3 domain binding protein 2)
- VCAN (versican)
- YARS1 (tyrosyl-tRNA synthetase 1)
- MFRP (membrane frizzled-related protein)
- KCNJ13 (potassium inwardly rectifying channel subfamily J member 13)
- CYP4V2 (cytochrome P450 family 4 subfamily V member 2)
- APOE (apolipoprotein E)
- ALMS1 (ALMS1 centrosome and basal body associated protein)
- CFI (complement factor I)
- SLC6A6 (solute carrier family 6 member 6)
- IDH3G (isocitrate dehydrogenase (NAD(+)) 3 non-catalytic subunit gamma)
- SAMD7 (sterile alpha motif domain containing 7)
- RBP4 (retinol binding protein 4)
- KCNV2 (potassium voltage-gated channel modifier subfamily V member 2)
- OTX2 (orthodenticle homeobox 2)
- CNGB3 (cyclic nucleotide gated channel subunit beta 3)
- GBA1 (glucosylceramidase beta 1)
- GNAT2 (G protein subunit alpha transducin 2)
- PLK4 (polo like kinase 4)
- EFEMP1 (EGF-like fibulin extracellular matrix protein 1)
- C1QTNF5 (C1q and TNF related 5)
- PNPLA6 (patatin like domain 6, lysophospholipase)
- CABP4 (calcium binding protein 4)
- RDH8 (retinol dehydrogenase 8)
- ELOVL4 (ELOVL fatty acid elongase 4)
- CFH (complement factor H)
- CFHR3 (complement factor H related 3)
- HK1 (hexokinase 1)
- BBS5 (Bardet-Biedl syndrome 5)
- PDE6H (phosphodiesterase 6H)
- PDE6C (phosphodiesterase 6C)
- HMCN1 (hemicentin 1)
- MAPKAPK3 (MAPK activated protein kinase 3)
- LCA5 (lebercilin LCA5)
- CNNM4 (cyclin and CBS domain divalent metal cation transport mediator 4)
- SIX6 (SIX homeobox 6)
- CDH3 (cadherin 3)
- LZTFL1 (leucine zipper transcription factor like 1)
- EPG5 (ectopic P-granules 5 autophagy tethering factor)
- HLA-A (major histocompatibility complex, class I, A)

Phenotype: Retinal atrophy
A nonspecific term denoting wasting, especially as a result of degeneration, of the retinal pigment epithelium (RPE) and neurosensory retinal cells.
Identifier: HP:0001105
Parent terms: is a Retinal degeneration
Child terms with annotated genes: Macular atrophy (50); Retinal pigment epithelial atrophy (49); Macular geographic atrophy (7); Peripheral retinal atrophy (5)
